GO term: positive regulation of peptidyl-threonine phosphorylation
Species: Homo sapiens
Database: Gene Ontology annotations
Description: Any process that increases the frequency, rate or extent of peptidyl-threonine phosphorylation. Peptidyl-threonine phosphorylation is the phosphorylation of peptidyl-threonine to form peptidyl-O-phospho-L-threonine.
Identifier: GO:0010800
Parent terms: is a positive regulation of protein phosphorylation; is a regulation of peptidyl-threonine phosphorylation
Regulates: positively regulates peptidyl-threonine phosphorylation
Aspect: biological process
Evidence codes: IDA direct assay; IMP mutant phenotype

Genes annotated directly (7):
- EGF (epidermal growth factor): involved in, IDA (has input MED1) PMID:16314496
- IRGM (immunity related GTPase M): involved in, IMP (has input PRKAA2) PMID:25891078
- MAPK1 (mitogen-activated protein kinase 1): involved in, IDA (has input MED1) PMID:16314496
- STOX1 (storkhead box 1): involved in, IMP (has input MAPT; happens during mitotic cell cycle process) PMID:22995177
- TRIM6 (tripartite motif containing 6): involved in, IMP (occurs in epithelial cell of lung; happens during positive regulation of defense response to virus by host; has input IKBKE; happens during response to interferon-beta; occurs in dendritic cell, human) PMID:24882218
- UBE2K (ubiquitin conjugating enzyme E2 K): involved in, IDA PMID:24882218
- WNK3 (WNK lysine deficient protein kinase 3): involved in, IDA PMID:16275913
